Disease: pulmonary hypertension
Species: Saccharomyces cerevisiae S288C
Database: Alliance of Genome Resources disease annotations
Description: A hypertension characterized by an increase of blood pressure in the pulmonary artery, pulmonary vein or pulmonary capillaries.
Identifier: DOID:6432
Synonyms: PHT
Parent terms: is a hypertension; is a lung disease
Child terms with annotated genes: persistent fetal circulation syndrome (2); primary pulmonary hypertension (3); pulmonary venoocclusive disease (3)
Evidence codes: IEA electronic annotation

Associated genes (54):
- DNM1 (dynamin-related GTPase DNM1): marker via orthology, IEA based on Dnm1l (Rno)
- VPS73 (putative sugar transporter): marker via orthology, IEA based on Slc2a4 (Rno)
- HSC82 (Hsp90 family chaperone HSC82): marker via orthology, IEA based on Hsp90aa1 (Rno)
- TOK1 (Tok1p): implicated via orthology, IEA based on Kcnk3 (Rno)
- FZO1 (mitofusin): marker via orthology, IEA based on Mfn1 (Rno), Mfn2 (Rno)
- YNR064C (epoxide hydrolase): implicated via orthology, IEA based on Ephx2 (Rno)
- VVS1 (Vvs1p): marker via orthology, IEA based on Slc2a4 (Rno)
- HYP2 (translation elongation factor eIF-5A): marker via orthology, IEA based on EIF5A (Hsa), Eif5a (Rno)
- KSS1 (mitogen-activated serine/threonine-protein kinase KSS1): implicated via orthology, IEA based on MAPK1 (Hsa), MAPK3 (Hsa)
- HEM1 (5-aminolevulinate synthase): marker via orthology, IEA based on Alas1 (Rno)
- HSP82 (Hsp90 family chaperone HSP82): marker via orthology, IEA based on Hsp90aa1 (Rno)
- HDA1 (histone deacetylase HDA1): marker via orthology, IEA based on HDAC4 (Hsa)
- PTP3 (tyrosine protein phosphatase PTP3): marker via orthology, IEA based on PTPRD (Hsa), Ptprd (Rno)
- SSA4 (Hsp70 family chaperone SSA4): implicated via orthology, IEA based on HSPA1A (Hsa), HSPA1B (Hsa)
- ATP1 (F1F0 ATP synthase subunit alpha): implicated via orthology, IEA based on Atp5f1a (Rno)
- FRE7 (putative ferric-chelate reductase): marker via orthology, IEA based on Nox1 (Rno) | implicated via orthology, IEA based on Nox1 (Rno)
- GAT1 (Gat1p): marker via orthology, IEA based on GATA6 (Hsa), Gata4 (Rno), Gata6 (Rno)
- RPD3 (histone deacetylase RPD3): marker via orthology, IEA based on HDAC1 (Hsa), HDAC2 (Hsa), Hdac1 (Rno)
- PTP1 (tyrosine protein phosphatase PTP1): marker via orthology, IEA based on PTPRD (Hsa), Ptprd (Rno)
- HXK1 (hexokinase 1): marker via orthology, IEA based on Hk1 (Rno)
- EUG1 (protein disulfide isomerase EUG1): marker via orthology, IEA based on Pdia3 (Rno)
- AAT2 (aspartate transaminase AAT2): marker via orthology, IEA based on Got1 (Rno)
- FIS1 (Fis1p): marker via orthology, IEA based on Fis1 (Rno)
- GZF3 (Gzf3p): marker via orthology, IEA based on GATA6 (Hsa), Gata4 (Rno), Gata6 (Rno)
- FUS3 (mitogen-activated serine/threonine-protein kinase FUS3): implicated via orthology, IEA based on MAPK1 (Hsa), MAPK3 (Hsa)
- FRE8 (putative ferric-chelate reductase): marker via orthology, IEA based on Cybb (Rno)
- TOR2 (phosphatidylinositol kinase-related protein kinase TOR2): implicated via orthology, IEA based on Mtor (Rno)
- SOD2 (superoxide dismutase SOD2): marker via orthology, IEA based on SOD2 (Hsa), Sod2 (Rno)
- EST2 (telomerase reverse transcriptase): marker via orthology, IEA based on TERT (Hsa), Tert (Rno)
- ZWF1 (glucose-6-phosphate dehydrogenase): implicated via orthology, IEA based on G6pd (Rno)
- NGK1 (hexokinase): marker via orthology, IEA based on Hk1 (Rno)
- POL30 (proliferating cell nuclear antigen): marker via orthology, IEA based on Pcna (Rno)
- PDI1 (protein disulfide isomerase PDI1): marker via orthology, IEA based on Pdia3 (Rno)
- ANB1 (translation elongation factor eIF-5A): marker via orthology, IEA based on EIF5A (Hsa), Eif5a (Rno)
- SSA1 (Hsp70 family ATPase SSA1): implicated via orthology, IEA based on HSPA1A (Hsa), HSPA1B (Hsa)
- RAD9 (chromatin-binding protein RAD9): marker via orthology, IEA based on TP53BP1 (Hsa)
- YVC1 (Yvc1p): marker via orthology, IEA based on Trpv4 (Rno)
- HMX1 (Hmx1p): marker via orthology, IEA based on Hmox1 (Rno) | implicated via orthology, IEA based on HMOX1 (Hsa), Hmox1 (Rno)
- LIA1 (deoxyhypusine monooxygenase): marker via orthology, IEA based on DOHH (Hsa), Dohh (Rno)
- TOR1 (phosphatidylinositol kinase-related protein kinase TOR1): implicated via orthology, IEA based on Mtor (Rno)
- AIM14 (putative metalloreductase): marker via orthology, IEA based on Cybb (Rno)
- TOP2 (DNA topoisomerase 2): marker via orthology, IEA based on Top2a (Rno)
- HMG2 (hydroxymethylglutaryl-CoA reductase (NADPH) HMG2): implicated via orthology, IEA based on Hmgcr (Rno)
- DYS1 (deoxyhypusine synthase): marker via orthology, IEA based on DHPS (Hsa)
- HOS2 (histone deacetylase HOS2): marker via orthology, IEA based on HDAC3 (Hsa)
- AAT1 (aspartate transaminase AAT1): marker via orthology, IEA based on Got2 (Rno)
- FRE5 (putative ferric-chelate reductase): marker via orthology, IEA based on Cybb (Rno)
- HXK2 (hexokinase 2): marker via orthology, IEA based on Hk1 (Rno)
- SSA2 (Hsp70 family chaperone SSA2): implicated via orthology, IEA based on HSPA1A (Hsa), HSPA1B (Hsa)
- RHO1 (Rho family GTPase RHO1): marker via orthology, IEA based on Rhoa (Rno)
- DIA4 (putative serine--tRNA ligase DIA4): implicated via orthology, IEA based on SARS2 (Hsa)
- SSA3 (Hsp70 family ATPase SSA3): implicated via orthology, IEA based on HSPA1A (Hsa), HSPA1B (Hsa)
- HMG1 (hydroxymethylglutaryl-CoA reductase (NADPH) HMG1): implicated via orthology, IEA based on Hmgcr (Rno)
- ABF2 (DNA-binding protein ABF2): implicated via orthology, IEA based on Hmgb1 (Rno)

Further genes annotated to more specific terms (4):
YPK9, TEP1, CPA2, GCN2
